CDK12 (Homo sapiens): relations recorded in curated interaction databases

CDK12 interacts with ABT1 (BioGRID) [PMID 33961781]; ACAA1 (BioGRID) [PMID 26344197]; ACTC1 (BioGRID) [PMID 30890647]; ADARB1 (BioGRID) [PMID 33961781]; AFF4 (BioGRID) [PMID 36736316]; AHSP (BioGRID) [PMID 33961781]; ANAPC15 (BioGRID) [PMID 33961781]; ANKRD50 (BioGRID) [PMID 33961781]; ATG16L1 (BioGRID) [PMID 30196744]; BAP1 (BioGRID) [PMID 35446349]; BARD1 (BioGRID) [PMID 22990118]; BAZ1B (BioGRID) [PMID 31045206]; BCLAF1 (IntAct/BioGRID) [PMID 26496610]; BRD4 (DIP/BioGRID) [PMID 26659056, 32416067]; C2CD5 (BioGRID) [PMID 36736316]; CABLES1 (BioGRID) [PMID 36736316]; CABLES2 (BioGRID) [PMID 36736316]; CBX3 (BioGRID) [PMID 34079125]; CCNF (BioGRID) [PMID 36114006]; CCNI (BioGRID) [PMID 36736316]; CCNK (IntAct/DIP/BioGRID) [PMID 22939629, 26344197, 26659056, 26748711, 32804079, 35271311 and 1 more]; CDC73 (IntAct/DIP) [PMID 26659056]; CDK13 (IntAct/BioGRID) [PMID 22939629, 26186194, 28514442, 33961781]; CDK20 (IntAct/BioGRID) [PMID 23602568]; CDK9 (IntAct/BioGRID) [PMID 23455922, 23602568, 35271311].
CDK12 interacts with CDX1 (IntAct/BioGRID) [PMID 28514442, 33961781]; CKS1B (BioGRID) [PMID 36736316]; CKS2 (BioGRID) [PMID 36736316]; CLK1 (BioGRID) [PMID 26167880]; CSNK2A1 (IntAct/BioGRID) [PMID 32707033, 35271311]; CTR9 (DIP) [PMID 26659056]; CYCS (BioGRID) [PMID 33961781]; DCAF15 (BioGRID) [PMID 31452512]; DDB1 (BioGRID) [PMID 32494016]; DDRGK1 (BioGRID) [PMID 32807901]; DDX23 (BioGRID) [PMID 34079125]; DGCR8 (BioGRID) [PMID 33961781]; DHX8 (BioGRID) [PMID 34079125]; EGLN3 (IntAct/BioGRID) [PMID 26972000]; EIF3B (BioGRID) [PMID 36736316]; EIF3H (BioGRID) [PMID 36736316]; EIF3I (BioGRID) [PMID 36736316]; ELAVL1 (BioGRID) [PMID 19322201]; ELOA (BioGRID) [PMID 22939629]; EP300 (BioGRID) [PMID 33742100]; ERCC3 (BioGRID) [PMID 36736316]; ERLEC1 (BioGRID) [PMID 33961781]; ESR1 (IntAct/BioGRID) [PMID 31527615]; ESR2 (BioGRID) [PMID 29509190]; EWSR1 (BioGRID) [PMID 21988832, 24999758].
CDK12 interacts with EZH1 (BioGRID) [PMID 33961781]; FGF8 (IntAct/BioGRID) [PMID 28514442]; FGFBP1 (BioGRID) [PMID 33961781]; FIBP (BioGRID) [PMID 36736316]; FZR1 (BioGRID) [PMID 33306668]; GPATCH2L (BioGRID) [PMID 36736316]; H2AJ (BioGRID) [PMID 33961781]; HAGHL (BioGRID) [PMID 36736316]; HDLBP (BioGRID) [PMID 36244648]; HERC2 (BioGRID) [PMID 29511261]; HEXIM1 (BioGRID) [PMID 29845934]; HMGN2 (BioGRID) [PMID 35831314]; HNF4A (BIND) [PMID 14988562]; HTRA4 (IntAct/BioGRID) [PMID 31470122]; IFI27L1 (BioGRID) [PMID 33961781]; IFI6 (BioGRID) [PMID 33961781]; IPPK (BioGRID) [PMID 22939629]; JUN (IntAct) [PMID 25609649]; KRT31 (IntAct) [PMID 17353931]; KRT32 (IntAct) [PMID 17353931]; KRT85 (IntAct) [PMID 17353931]; KRTAP9-3 (IntAct) [PMID 17353931]; LARP7 (BioGRID) [PMID 29845934]; LASP1 (BioGRID) [PMID 25982273]; LIN28A (BioGRID) [PMID 33961781].
CDK12 interacts with LINC02910 (BioGRID) [PMID 33961781]; LRRK2 (IntAct) [PMID 31046837]; MAGEB2 (BioGRID) [PMID 33961781]; MALL (BioGRID) [PMID 33961781]; MAP4K4 (BioGRID) [PMID 26344197]; MAPKAPK2 (BioGRID) [PMID 33961781]; MGMT (BioGRID) [PMID 16226712]; MLLT1 (BioGRID) [PMID 36736316]; MYC (BioGRID) [PMID 35013218]; MYCN (BioGRID) [PMID 35013218]; NAA40 (BioGRID) [PMID 33916271]; NLE1 (BioGRID) [PMID 37689310]; NOLC1 (BioGRID) [PMID 36736316]; NOP2 (BioGRID) [PMID 33961781]; NUP35 (BioGRID) [PMID 32344865]; NUP43 (BioGRID) [PMID 37689310]; NUP50 (BioGRID) [PMID 34079125]; PAF1 (IntAct/DIP) [PMID 26659056]; PAXIP1 (BioGRID) [PMID 22990118]; PCGF1 (BioGRID) [PMID 26687479]; PCGF6 (BioGRID) [PMID 36736316]; PIN1 (IntAct/BioGRID) [PMID 16055720, 26748711]; PIP4K2B (BioGRID) [PMID 36736316]; PLEC (IntAct/BioGRID) [PMID 30021884]; PLEKHA4 (BioGRID) [PMID 31091453].
CDK12 interacts with POLR2A (IntAct/DIP) [PMID 26659056, 26748711]; PPP1CC (BioGRID) [PMID 30344098]; PRKN (BioGRID) [PMID 35256949]; PRKRA (BioGRID) [PMID 33961781]; PRPF4 (BioGRID) [PMID 22939629]; PRPF40A (BIND/IntAct/BioGRID) [PMID 15231748, 16055720]; PURG (BioGRID) [PMID 33961781]; RAD18 (BioGRID) [PMID 31076518]; RAF1 (BioGRID) [PMID 36244648]; RBM39 (BioGRID) [PMID 16051665]; RC3H1 (BioGRID) [PMID 30209976]; RC3H2 (BioGRID) [PMID 30209976]; RIGI (BioGRID) [PMID 32513696]; RNF111 (BioGRID) [PMID 36736316]; RNF4 (BioGRID) [PMID 29180619]; RNPS1 (IntAct/BioGRID) [PMID 26496610]; RPL13 (BioGRID) [PMID 33961781]; RPL13A (BioGRID) [PMID 33961781]; RPL14 (BioGRID) [PMID 26186194]; RPL15 (BioGRID) [PMID 33961781]; RPL28 (BioGRID) [PMID 33961781]; RPL36 (BioGRID) [PMID 33961781]; RPL37A (IntAct/BioGRID) [PMID 28514442, 33961781]; RPL4 (BioGRID) [PMID 33961781]; RPLP0 (BioGRID) [PMID 33961781].
CDK12 interacts with RPS14 (IntAct/BioGRID) [PMID 28514442]; RPS3 (BioGRID) [PMID 33961781]; RPS6 (BioGRID) [PMID 33961781]; RPS8 (BioGRID) [PMID 33961781]; RRS1 (IntAct/BioGRID) [PMID 28514442]; SAA1 (BioGRID) [PMID 33961781]; SCAF4 (BioGRID) [PMID 26344197]; SKP2 (BioGRID) [PMID 36736316]; SNCA (BioGRID) [PMID 36634849]; SNRNP40 (BioGRID) [PMID 37689310]; SNRNP70 (BioGRID) [PMID 29802200]; SNW1 (IntAct/BioGRID) [PMID 20467437]; SOX2 (BioGRID) [PMID 28794006]; SPTLC1 (BioGRID) [PMID 35271311]; SRPK2 (BioGRID) [PMID 26167880, 33961781]; SRRM2 (BioGRID) [PMID 16159877]; SRSF1 (BioGRID) [PMID 33961781]; SRSF4 (BioGRID) [PMID 33961781]; SRSF5 (BioGRID) [PMID 33961781]; SRSF6 (BioGRID) [PMID 33961781]; SUPT16H (BioGRID) [PMID 26344197]; TERF2IP (BioGRID) [PMID 34079125]; THRAP3 (BioGRID) [PMID 36736316]; TIPARP (BioGRID) [PMID 35439318]; TLE3 (BioGRID) [PMID 37689310].
CDK12 interacts with TMEM14B (BioGRID) [PMID 33961781]; TMEM94 (BioGRID) [PMID 36736316]; TOP3B (BioGRID) [PMID 35748872]; TPX2 (BioGRID) [PMID 33961781]; TRIM24 (BioGRID) [PMID 22939629]; TRIM28 (BioGRID) [PMID 29955894]; TRIM67 (BioGRID) [PMID 36215168]; UBR5 (BioGRID) [PMID 31365120]; UQCR11 (BioGRID) [PMID 33961781]; VIRMA (BioGRID) [PMID 29507755]; VPS51 (BioGRID) [PMID 22939629]; WDR77 (BioGRID) [PMID 28977470]; XRCC6 (BioGRID) [PMID 30585729]; YAF2 (BioGRID) [PMID 36736316]; YWHAE (IntAct/BioGRID) [PMID 31980649]; YWHAG (IntAct/BioGRID) [PMID 28514442, 33961781]; ZC3H18 (BioGRID) [PMID 29298432]; ZCCHC10 (BioGRID) [PMID 33961781]; ZNF2 (IntAct/BioGRID) [PMID 28514442]; ZNF346 (BioGRID) [PMID 33961781]; ZNF606 (BioGRID) [PMID 22939629]; ZRANB1 (BioGRID) [PMID 35944360].
CDK12 is in a complex with ACIN1 (CORUM) [PMID 12226669]; ALYREF (CORUM) [PMID 12226669]; AQR (CORUM) [PMID 12226669]; BCAS2 (CORUM) [PMID 12226669]; BUD13 (CORUM) [PMID 12226669]; BUD31 (CORUM) [PMID 12226669]; CACTIN (CORUM) [PMID 12226669]; CCNK (IntAct) [PMID 14681455]; CD2BP2 (CORUM) [PMID 12226669]; CDC40 (CORUM) [PMID 12226669]; CDC5L (CORUM) [PMID 12226669]; CFAP20 (CORUM) [PMID 12226669]; CIRBP (CORUM) [PMID 12226669]; CPSF6 (CORUM) [PMID 12226669]; CRNKL1 (CORUM) [PMID 12226669]; CTNNBL1 (CORUM) [PMID 12226669]; CWC15 (CORUM) [PMID 12226669]; CWC22 (CORUM) [PMID 12226669]; DDX17 (CORUM) [PMID 12226669]; DDX23 (CORUM) [PMID 12226669]; DDX39B (CORUM) [PMID 12226669]; DDX3X (CORUM) [PMID 12226669]; DDX41 (CORUM) [PMID 12226669]; DDX46 (CORUM) [PMID 12226669]; DDX5 (CORUM) [PMID 12226669].
CDK12 is in a complex with DHX15 (CORUM) [PMID 12226669]; DHX16 (CORUM) [PMID 12226669]; DHX38 (CORUM) [PMID 12226669]; DHX8 (CORUM) [PMID 12226669]; DHX9 (CORUM) [PMID 12226669]; DNAJC8 (CORUM) [PMID 12226669]; EFTUD2 (CORUM) [PMID 12226669]; EIF4A3 (CORUM) [PMID 12226669]; ESS2 (CORUM) [PMID 12226669]; HTATSF1 (CORUM) [PMID 12226669]; IGF2BP3 (CORUM) [PMID 12226669]; IK (CORUM) [PMID 12226669]; ISY1 (CORUM) [PMID 12226669]; LSM2 (CORUM) [PMID 12226669]; LSM3 (CORUM) [PMID 12226669]; LSM4 (CORUM) [PMID 12226669]; LSM6 (CORUM) [PMID 12226669]; LSM7 (CORUM) [PMID 12226669]; LUC7L3 (CORUM) [PMID 12226669]; MAGOH (CORUM) [PMID 12226669]; MFAP1 (CORUM) [PMID 12226669]; MOV10 (CORUM) [PMID 12226669]; MTREX (CORUM) [PMID 12226669]; NCBP1 (CORUM) [PMID 12226669]; NCBP2 (CORUM) [PMID 12226669].
CDK12 is in a complex with NUDT21 (CORUM) [PMID 12226669]; PABPC1 (CORUM) [PMID 12226669]; PAXBP1 (CORUM) [PMID 12226669]; PLRG1 (CORUM) [PMID 12226669]; PPIE (CORUM) [PMID 12226669]; PPIH (CORUM) [PMID 12226669]; PPIL1 (CORUM) [PMID 12226669]; PPIL2 (CORUM) [PMID 12226669]; PPIL3 (CORUM) [PMID 12226669]; PPM1G (CORUM) [PMID 12226669]; PPWD1 (CORUM) [PMID 12226669]; PRP4K (CORUM) [PMID 12226669]; PRPF18 (CORUM) [PMID 12226669]; PRPF19 (CORUM) [PMID 12226669]; PRPF3 (CORUM) [PMID 12226669]; PRPF31 (CORUM) [PMID 12226669]; PRPF4 (CORUM) [PMID 12226669]; PRPF40A (CORUM) [PMID 12226669]; PRPF6 (CORUM) [PMID 12226669]; PRPF8 (CORUM) [PMID 12226669]; PUF60 (CORUM) [PMID 12226669]; RBM15 (CORUM) [PMID 12226669]; RBM17 (CORUM) [PMID 12226669]; RBM22 (CORUM) [PMID 12226669]; RBM25 (CORUM) [PMID 12226669].
CDK12 is in a complex with RBM39 (CORUM) [PMID 12226669]; RBM8A (CORUM) [PMID 12226669]; RNPS1 (CORUM) [PMID 12226669]; SART1 (CORUM) [PMID 12226669]; SF1 (CORUM) [PMID 12226669]; SF3A1 (CORUM) [PMID 12226669]; SF3A2 (CORUM) [PMID 12226669]; SF3A3 (CORUM) [PMID 12226669]; SF3B1 (CORUM) [PMID 12226669]; SF3B2 (CORUM) [PMID 12226669]; SF3B3 (CORUM) [PMID 12226669]; SF3B4 (CORUM) [PMID 12226669]; SF3B6 (CORUM) [PMID 12226669]; SLU7 (CORUM) [PMID 12226669]; SMNDC1 (CORUM) [PMID 12226669]; SMU1 (CORUM) [PMID 12226669]; SNRNP200 (CORUM) [PMID 12226669]; SNRNP27 (CORUM) [PMID 12226669]; SNRNP40 (CORUM) [PMID 12226669]; SNRNP70 (CORUM) [PMID 12226669]; SNRPA (CORUM) [PMID 12226669]; SNRPA1 (CORUM) [PMID 12226669]; SNRPB (CORUM) [PMID 12226669]; SNRPB2 (CORUM) [PMID 12226669]; SNRPC (CORUM) [PMID 12226669].
CDK12 is in a complex with SNRPD1 (CORUM) [PMID 12226669]; SNRPD2 (CORUM) [PMID 12226669]; SNRPD3 (CORUM) [PMID 12226669]; SNRPE (CORUM) [PMID 12226669]; SNRPF (CORUM) [PMID 12226669]; SNRPG (CORUM) [PMID 12226669]; SNU13 (CORUM) [PMID 12226669]; SNW1 (CORUM) [PMID 12226669]; SPEN (CORUM) [PMID 12226669]; SRRM1 (CORUM) [PMID 12226669]; SRRM2 (CORUM) [PMID 12226669]; SRRT (CORUM) [PMID 12226669]; SRSF1 (CORUM) [PMID 12226669]; SRSF11 (CORUM) [PMID 12226669]; SRSF2 (CORUM) [PMID 12226669]; SRSF3 (CORUM) [PMID 12226669]; SRSF4 (CORUM) [PMID 12226669]; SRSF5 (CORUM) [PMID 12226669]; SRSF6 (CORUM) [PMID 12226669]; SRSF7 (CORUM) [PMID 12226669]; SRSF9 (CORUM) [PMID 12226669]; SYF2 (CORUM) [PMID 12226669]; TCERG1 (CORUM) [PMID 12226669]; TFIP11 (CORUM) [PMID 12226669]; THOC1 (CORUM) [PMID 12226669].
CDK12 is in a complex with THOC2 (CORUM) [PMID 12226669]; THOC3 (CORUM) [PMID 12226669]; THOC5 (CORUM) [PMID 12226669]; THOC6 (CORUM) [PMID 12226669]; THOC7 (CORUM) [PMID 12226669]; TRA2B (CORUM) [PMID 12226669]; TRIR (CORUM) [PMID 12226669]; TXNL4A (CORUM) [PMID 12226669]; U2AF1 (CORUM) [PMID 12226669]; U2AF2 (CORUM) [PMID 12226669]; U2SURP (CORUM) [PMID 12226669]; USP39 (CORUM) [PMID 12226669]; VIRMA (CORUM) [PMID 12226669]; WBP11 (CORUM) [PMID 12226669]; WTAP (CORUM) [PMID 12226669]; XAB2 (CORUM) [PMID 12226669]; ZNF207 (CORUM) [PMID 12226669].